GO term: porin activity
Species: Arabidopsis thaliana
Database: Gene Ontology annotations
Description: Enables the transfer of substances, sized less than 1000 Da, from one side of a membrane to the other. The transmembrane portions of porins consist exclusively of beta-strands which form a beta-barrel. They are found in the outer membranes of Gram-negative bacteria, mitochondria, plastids and possibly acid-fast Gram-positive bacteria.
Identifier: GO:0015288
Synonyms: porin
Parent terms: is a wide pore channel activity
Aspect: molecular function
Evidence codes: ISS sequence or structural similarity

Genes annotated directly (1):
- SAR3 (SUPPRESSOR OF AUXIN RESISTANCE 3): enables, ISS PMID:15772285

Genes annotated directly: enables, ISS (4):
AT1G20816, AT1G45170, AT1G76405, AT5G42960
